Gene set: PMC8989655-NIHMS1777806-supplement-Source Data Fig 4.xlsx-Figure 4b-Early Down
Species: Homo sapiens
Database: Enrichr library Rummagene signatures
Study: PMC8989655
Set type: gene sets mined from supplementary tables of open-access papers
Resource: https://rummagene.com/

Labelled down (44):
- BHLHE40 (basic helix-loop-helix family member e40)
- KDM5B (lysine demethylase 5B)
- PML (PML nuclear body scaffold)
- BCL3 (BCL3 transcription coactivator)
- CHD4 (chromodomain helicase DNA binding protein 4)
- ID3 (inhibitor of DNA binding 3)
- ID2 (inhibitor of DNA binding 2)
- TCF7 (transcription factor 7)
- IRF2 (interferon regulatory factor 2)
- KLF3 (KLF transcription factor 3)
- DRAP1 (DR1 associated protein 1)
- AFF1 (ALF transcription elongation factor 1)
- ARID5B (AT-rich interaction domain 5B)
- NFIL3 (nuclear factor, interleukin 3 regulated)
- IRF1 (interferon regulatory factor 1)
- CDKN1B (cyclin dependent kinase inhibitor 1B)
- NFKBIZ (NFKB inhibitor zeta)
- TRIM25 (tripartite motif containing 25)
- DBP (D-box binding PAR bZIP transcription factor)
- RARG (retinoic acid receptor gamma)
- FLI1 (Fli-1 proto-oncogene, ETS transcription factor)
- BATF3 (basic leucine zipper ATF-like transcription factor 3)
- ZBTB18 (zinc finger and BTB domain containing 18)
- TBX21 (T-box transcription factor 21)
- SKI (SKI proto-oncogene)
- ETV6 (ETS variant transcription factor 6)
- BCL11B (BCL11 transcription factor B)
- TET3 (tet methylcytosine dioxygenase 3)
- XBP1 (X-box binding protein 1)
- STAT2 (signal transducer and activator of transcription 2)
- IRF9 (interferon regulatory factor 9)
- MAZ (MYC associated zinc finger protein)
- HIVEP1 (HIVEP zinc finger 1)
- STAT3 (signal transducer and activator of transcription 3)
- IRF4 (interferon regulatory factor 4)
- BATF (basic leucine zipper ATF-like transcription factor)
- SIPA1 (signal-induced proliferation-associated 1)
- DDIT3 (DNA damage inducible transcript 3)
- UBTF (upstream binding transcription factor)
- KLF5 (KLF transcription factor 5)
- KLF13 (KLF transcription factor 13)
- HIF1A (hypoxia inducible factor 1 subunit alpha)
- STAT1 (signal transducer and activator of transcription 1)
- ELF1 (E74 like ETS transcription factor 1)
